regulation of nitrogen compound metabolic process (part 2 of 2)
Homo sapiens, Harmonizome dataset GO Biological Process Annotations 2015

Any process that modulates the frequency, rate or extent of the chemical reactions and pathways involving nitrogen or nitrogenous compounds. (Gene Ontology, GO_0051171)

Link: http://amigo.geneontology.org/amigo/term/GO:0051171
Set type: biological process

Genes, continued:
NUP62, NUPR1, OAS3, OAZ1, OAZ2, OAZ3, OBI1, ODC1, OGA, OGG1, OGT, OLFM1, OLIG1, OLIG2, OLIG3, ONECUT1, ONECUT2, ONECUT3, OPRD1, OPRM1, OR7D2, ORC1, ORC2, ORMDL1, ORMDL2,
OSM, OSR1, OSR2, OSTN, OTP, OTUB1, OTUD7B, OTULIN, OTX1, OTX2, OVOL1, OVOL2, OVOL3, OXER1, P2RX4, P2RY1, P2RY11, P2RY13, PA2G4, PABPC1, PABPN1, PADI2, PADI4, PAF1, PAK1,
PAK2, PAK3, PAK6, PALM, PAOX, PAQR3, PARD3, PARK7, PARM1, PARP1, PARP10, PARP14, PARP15, PARP16, PARP3, PARPBP, PATZ1, PAWR, PAX1, PAX2, PAX3, PAX4, PAX5, PAX6, PAX7,
PAX8, PAX9, PAXBP1, PAXIP1, PBRM1, PBX1, PBX2, PBX3, PBX4, PBXIP1, PCBD1, PCBD2, PCGF1, PCGF2, PCGF3, PCGF5, PCGF6, PCID2, PCNA, PDCD10, PDCD4, PDCL3, PDE1B, PDE2A, PDE4D,
PDE5A, PDE8A, PDGFA, PDGFB, PDGFC, PDGFD, PDGFRA, PDGFRB, PDIA5, PDIA6, PDLIM1, PDPK1, PDS5A, PDX1, PEG3, PELI1, PELP1, PER1, PER2, PER3, PERM1, PEX14, PEX2, PF4, PFDN1,
PFDN5, PFN1, PFN2, PGAM1, PGBD1, PGR, PHB1, PHB2, PHF1, PHF10, PHF11, PHF12, PHF14, PHF19, PHF2, PHF20, PHF21A, PHF5A, PHF6, PHF8, PHIP, PHOX2A, PHOX2B, PHTF1, PHTF2,
PIAS1, PIAS2, PIAS3, PIAS4, PICALM, PID1, PIDD1, PIF1, PIK3CA, PIK3R1, PIK3R2, PIM1, PIM2, PINK1, PINX1, PIR, PITX1, PITX2, PITX3, PKD1, PKD2, PKHD1, PKIA, PKIG, PKN1,
PKN2, PKNOX1, PKNOX2, PLA2G10, PLA2G1B, PLA2G6, PLAC8, PLAG1, PLAGL1, PLAGL2, PLCB1, PLCL1, PLCL2, PLK1, PLK3, PLPP3, PLRG1, PLSCR1, PML, PNKD, PNN, PNPT1, PNRC1, PNRC2, POFUT1,
POGK, POLA1, POLH, POLQ, POLR2A, POLR2B, POLR2C, POLR2D, POLR2E, POLR2F, POLR2G, POLR2H, POLR2I, POLR2J, POLR2K, POLR2L, POLR3C, POLR3F, POLR3G, POMC, POT1, POU1F1, POU2AF1, POU2F1, POU2F2,
POU2F3, POU3F1, POU3F2, POU3F3, POU3F4, POU4F1, POU4F2, POU4F3, POU5F1, POU5F1B, POU5F2, POU6F1, POU6F2, PPARA, PPARD, PPARG, PPARGC1A, PPARGC1B, PPEF2, PPID, PPIE, PPIF, PPM1A, PPM1F, PPP1R12A,
PPP1R13L, PPP1R15A, PPP1R8, PPP2CA, PPP2R1A, PPP2R5B, PPP3CA, PPP3CB, PPP3R1, PPP4C, PPP4R2, PPRC1, PQBP1, PRAME, PRAMEF1, PRAMEF15, PRAMEF16, PRAMEF17, PRAMEF2, PRAMEF22, PRAMEF6, PRDM1, PRDM10, PRDM12, PRDM13,
PRDM14, PRDM15, PRDM16, PRDM2, PRDM4, PRDM5, PRDM6, PRDM7, PRDM8, PRDM9, PRDX3, PRDX5, PREB, PRICKLE1, PRKAA1, PRKAA2, PRKAG2, PRKAR1A, PRKCA, PRKCB, PRKCD, PRKCE, PRKCG, PRKCH, PRKCI,
PRKCQ, PRKCZ, PRKD1, PRKD2, PRKDC, PRKN, PRMT1, PRMT2, PRMT3, PRMT5, PRMT6, PRMT7, PRMT8, PRNP, PROP1, PROX1, PROX2, PRPF19, PRPF6, PRR13, PRRX1, PRRX2, PSEN1, PSEN2, PSIP1,
PSMA1, PSMA2, PSMA3, PSMA4, PSMA5, PSMA6, PSMA7, PSMA8, PSMB1, PSMB10, PSMB11, PSMB2, PSMB3, PSMB4, PSMB5, PSMB6, PSMB7, PSMB8, PSMB9, PSMC1, PSMC2, PSMC3, PSMC3IP, PSMC4, PSMC5,
PSMC6, PSMD1, PSMD10, PSMD11, PSMD12, PSMD13, PSMD14, PSMD2, PSMD3, PSMD4, PSMD5, PSMD6, PSMD7, PSMD8, PSMD9, PSME1, PSME2, PSME3, PSME4, PSMF1, PSPC1, PSRC1, PTBP1, PTBP2, PTBP3,
PTCD2, PTCH1, PTEN, PTF1A, PTGES2, PTGIR, PTGIS, PTGS2, PTH, PTHLH, PTK2B, PTK6, PTOV1, PTPN1, PTPN14, PTPN2, PTPN6, PTPRK, PTTG1, PTX3, PUF60, PURA, PURB, PUS1, PYCARD,
PYDC1, PYGO1, PYGO2, RAB7B, RAC1, RACK1, RAD17, RAD18, RAD21, RAD50, RAD51, RAD51AP1, RAD52, RAD54L2, RAF1, RAI1, RALGAPA1, RAMP1, RAMP2, RAMP3, RAN, RAP2B, RAP2C, RAPGEF3, RARA,
RARB, RARG, RASA1, RASD1, RASL11A, RAX, RAX2, RB1, RB1CC1, RBBP4, RBBP5, RBBP7, RBBP8, RBCK1, RBFOX1, RBFOX2, RBFOX3, RBL1, RBL2, RBM11, RBM15, RBM15B, RBM20, RBM22, RBM25,
RBM38, RBM39, RBM4, RBM42, RBM5, RBM8A, RBMX, RBMXL1, RBMY1A1, RBPJ, RBPJL, RBPMS, RBX1, RCAN1, RCBTB1, RCOR1, RCOR2, RCOR3, RCVRN, RECQL5, REL, RELA, RELB, RELN, RERE,
REST, RET, REXO4, RFC1, RFX1, RFX2, RFX3, RFX4, RFX5, RFX6, RFX7, RFX8, RFXANK, RFXAP, RGCC, RGMA, RGMB, RGS14, RHEBL1, RHOG, RHOH, RHOQ, RHOXF1, RHOXF2, RHOXF2B,
RICTOR, RIGI, RING1, RIOX1, RIOX2, RIPK1, RIPK2, RIPK3, RIPPLY1, RIPPLY3, RITA1, RLF, RLIM, RLN2, RNASEL, RNF10, RNF111, RNF14, RNF141, RNF168, RNF169, RNF187, RNF2, RNF20, RNF25,
RNF31, RNF4, RNF40, RNF41, RNF6, RNF8, RNPS1, ROR2, RORA, RORC, RPA2, RPAP2, RPL6, RPRD1A, RPRD1B, RPS13, RPS14, RPS27A, RPS3, RPS6KA1, RPS6KA3, RPS6KA4, RPS6KA5, RPTOR, RREB1,
RRM2, RRN3, RRP8, RSF1, RTEL1, RTF1, RTRAF, RUNDC3A, RUNX1, RUNX1T1, RUNX2, RUNX3, RUVBL1, RUVBL2, RWDD3, RXFP2, RXRA, RXRB, RXRG, RYBP, RYR2, S100A1, S100A11, S100A12, S100A8,
S100A9, S1PR1, SACK1G, SAFB, SAFB2, SALL1, SALL2, SALL3, SALL4, SAMD11, SAMD4B, SAMD8, SAMSN1, SAP130, SAP18, SAP25, SAP30, SAP30BP, SAP30L, SARNP, SATB1, SATB2, SBNO1, SBNO2, SCAI,
SCAND1, SCAND3, SCAP, SCARB1, SCGB1A1, SCMH1, SCML1, SCML2, SCML4, SCRT1, SCRT2, SCX, SCYL1, SEC14L2, SEC31A, SECISBP2, SELENOS, SEMA4D, SENP1, SENP2, SERP1, SERPINE1, SERPINF2, SERTAD1, SERTAD2,
SERTAD3, SET, SETD1A, SETD1B, SETD2, SETD3, SETD6, SETD7, SETDB1, SETDB2, SETMAR, SETSIP, SETX, SF1, SF3A1, SF3B4, SFMBT1, SFMBT2, SFPQ, SFRP1, SFRP2, SFRP4, SFRP5, SFSWAP, SGF29,
SGK1, SH2B1, SH3BP5, SHC1, SHH, SHOX, SHOX2, SHQ1, SIAH2, SIGIRR, SIM1, SIM2, SIN3A, SIN3B, SIRT1, SIRT2, SIRT4, SIRT5, SIRT6, SIRT7, SIX1, SIX2, SIX3, SIX4, SIX5,
SIX6, SKAP1, SKI, SKIC8, SKIL, SKOR1, SKOR2, SLA2, SLC11A1, SLC25A23, SLC25A33, SLC26A3, SLC2A4RG, SLC30A9, SLC39A5, SLC40A1, SLC6A3, SLC9A1, SLIRP, SLTM, SMAD1, SMAD2, SMAD3, SMAD4, SMAD5,
SMAD6, SMAD7, SMAD9, SMARCA1, SMARCA2, SMARCA4, SMARCA5, SMARCAD1, SMARCAL1, SMARCB1, SMARCC1, SMARCC2, SMARCD1, SMARCD2, SMARCD3, SMARCE1, SMC1A, SMC3, SMO, SMURF1, SMURF2, SMYD1, SMYD2, SMYD3, SNAI1,
SNAI2, SNAI3, SNAPC1, SNAPC2, SNAPC3, SNAPC4, SNAPC5, SNCA, SND1, SNF8, SNIP1, SNRNP70, SNTA1, SNW1, SNX6, SOCS1, SOCS4, SOCS5, SOD2, SOHLH1, SON, SORBS3, SORL1, SOST, SOX1,
SOX10, SOX11, SOX12, SOX13, SOX14, SOX15, SOX17, SOX18, SOX2, SOX21, SOX3, SOX30, SOX4, SOX5, SOX6, SOX7, SOX8, SOX9, SP1, SP100, SP110, SP140, SP140L, SP2, SP3,
SP4, SP5, SP6, SP7, SP8, SP9, SPAG8, SPATA24, SPDEF, SPEN, SPHK1, SPI1, SPIB, SPIC, SPIDR, SPINK1, SPRED1, SPRED2, SPRY2, SPTBN4, SPZ1, SQSTM1, SRA1, SRC, SRCAP,
SRCIN1, SREBF1, SREBF2, SRF, SRFBP1, SRPK1, SRPK2, SRPRA, SRPRB, SRRM4, SRRT, SRSF1, SRSF10, SRSF12, SRSF2, SRSF4, SRSF6, SRSF7, SRSF9, SRY, SS18, SS18L1, SSBP2, SSBP3, SSR1,
SSRP1, SSTR4, SSU72, SSX1, SSX3, SSX5, SSX7, ST18, STAG2, STAT1, STAT2, STAT3, STAT4, STAT5A, STAT5B, STAT6, STING1, STK11, STK16, STK36, STN1, STOML2, STRAP, STRN3, SUB1,
SUDS3, SUFU, SUMO1, SUPT16H, SUPT20H, SUPT20HL2, SUPT3H, SUPT4H1, SUPT5H, SUPT6H, SUPT7L, SUPV3L1, SUV39H1, SUV39H2, SUZ12, SYK, SYVN1, TAAR1, TAAR2, TAAR5, TAAR6, TAAR8, TAB1, TAB2, TAB3,
TACR3, TADA1, TADA2A, TADA2B, TADA3, TAF1, TAF10, TAF11, TAF12, TAF13, TAF15, TAF1A, TAF1B, TAF1C, TAF1D, TAF1L, TAF2, TAF3, TAF4, TAF4B, TAF5, TAF5L, TAF6, TAF6L, TAF7,
TAF7L, TAF8, TAF9, TAF9B, TAGLN3, TAL1, TAL2, TARBP1, TARBP2, TARDBP, TASP1, TATDN2, TAX1BP1, TBK1, TBL1X, TBL1XR1, TBL1Y, TBP, TBPL1, TBPL2, TBR1, TBX1, TBX10, TBX15, TBX18,
TBX19, TBX2, TBX20, TBX21, TBX22, TBX3, TBX4, TBX5, TBX6, TBXT, TCEA1, TCEA2, TCEA3, TCEAL1, TCEAL2, TCEAL3, TCEAL4, TCEAL5, TCEAL7, TCEAL8, TCEANC, TCERG1, TCF12, TCF15, TCF19,
TCF20, TCF21, TCF24, TCF25, TCF3, TCF4, TCF7, TCF7L1, TCF7L2, TCFL5, TCP10L, TDG, TDP2, TDRD3, TEAD1, TEAD2, TEAD3, TEAD4, TEF, TEFM, TEK, TENM1, TERF1, TERF2, TERF2IP,
TERT, TESC, TET1, TET2, TET3, TEX15, TFAM, TFAP2A, TFAP2B, TFAP2C, TFAP2D, TFAP2E, TFAP4, TFB1M, TFB2M, TFCP2, TFCP2L1, TFDP1, TFDP2, TFDP3, TFE3, TFEB, TFEC, TFIP11, TFPT,
TGFA, TGFB1, TGFB1I1, TGFB3, TGFBR1, TGFBR3, TGFBRAP1, TGIF1, TGIF2LX, TGIF2LY, TGS1, THAP1, THAP11, THAP7, THBS1, THBS4, THOC1, THOC5, THRA, THRAP3, THRB, THRSP, TIA1, TIAL1, TICAM1,
TICRR, TIMELESS, TIMP2, TINF2, TIPIN, TIRAP, TLE1, TLE2, TLE3, TLE4, TLE5, TLE6, TLN1, TLR2, TLR3, TLR4, TLR5, TLR9, TLX1, TLX2, TLX3, TMBIM6, TMED10, TMEM100, TMEM102,
TMEM161A, TMEM229A, TMF1, TMPO, TNF, TNFAIP1, TNFAIP3, TNFRSF11A, TNFRSF14, TNFRSF1A, TNFRSF4, TNFSF11, TNFSF13, TNFSF18, TNFSF4, TNFSF8, TNIP1, TNIP2, TNK2, TNKS, TNKS2, TNNI2, TNP1, TNRC18, TNRC6B,
TNRC6C, TOB1, TOM1L1, TONSL, TOP2A, TOPORS, TOX, TOX2, TOX3, TOX4, TP53, TP53BP1, TP53INP1, TP53INP2, TP63, TP73, TPP1, TPR, TRA2B, TRADD, TRAF1, TRAF2, TRAF3, TRAF5, TRAF6,
TRAF7, TRAK1, TRAK2, TRAPPC2, TREM2, TRERF1, TRIAP1, TRIB1, TRIB3, TRIM11, TRIM13, TRIM14, TRIM15, TRIM16, TRIM21, TRIM22, TRIM24, TRIM25, TRIM26, TRIM27, TRIM28, TRIM29, TRIM31, TRIM32, TRIM33,
TRIM34, TRIM37, TRIM38, TRIM40, TRIM5, TRIM52, TRIM62, TRIM8, TRIP11, TRIP12, TRIP13, TRIP4, TRIP6, TRNP1, TRPS1, TRRAP, TSC2, TSC22D1, TSC22D2, TSC22D3, TSC22D4, TSFM, TSG101, TSHR, TSHZ1,
TSHZ2, TSHZ3, TSPO, TSPYL2, TSSK4, TTC21B, TTC5, TTF1, TTF2, TULP3, TULP4, TUT4, TWIST1, TWIST2, TWSG1, TXK, TXLNG, TXN, TXNIP, TYMS, U2AF2, UBA52, UBB, UBC, UBE2B,
UBE2D1, UBE2D2, UBE2D3, UBE2I, UBE2L3, UBE2N, UBE2V2, UBE3A, UBN1, UBN2, UBP1, UBR2, UBR5, UBTF, UCHL5, UCN, UCP1, UFL1, UHRF1, UIMC1, UNC119, UNCX, UQCC2, URI1, USF1,
USF2, USP1, USP13, USP15, USP16, USP2, USP21, USP22, USP3, USP47, USP51, USP7, USP9X, USP9Y, UTF1, UTP15, UTP4, UXT, VAPB, VAV1, VAX1, VAX2, VDR, VEGFA, VEGFC,
VENTX, VEZF1, VGLL1, VGLL2, VGLL3, VGLL4, VHL, VIP, VIPAS39, VIPR2, VLDLR, VOPP1, VPS25, VPS36, VPS72, VSIR, VSX1, VSX2, VTN, WAC, WAPL, WASL, WBP2, WDR5, WDR77,
WDTC1, WFS1, WIPI1, WIZ, WNK3, WNT1, WNT10B, WNT11, WNT2, WNT3A, WNT4, WNT5A, WNT6, WNT7A, WNT8A, WRAP53, WRNIP1, WT1, WTAP, WTIP, WWC1, WWC2, WWC3, WWOX, WWP1,
WWP2, WWTR1, XBP1, XCL1, XPO1, XRCC5, XRCC6, XRN2, YAF2, YAP1, YBX1, YBX2, YBX3, YEATS2, YEATS4, YIF1A, YLPM1, YWHAB, YWHAH, YWHAQ, YY1, YY1AP1, YY2, ZBED3, ZBED6,
ZBTB1, ZBTB10, ZBTB11, ZBTB12, ZBTB14, ZBTB16, ZBTB17, ZBTB18, ZBTB2, ZBTB20, ZBTB21, ZBTB22, ZBTB24, ZBTB25, ZBTB26, ZBTB3, ZBTB32, ZBTB33, ZBTB34, ZBTB35, ZBTB37, ZBTB38, ZBTB39, ZBTB4, ZBTB40,
ZBTB41, ZBTB42, ZBTB43, ZBTB44, ZBTB45, ZBTB46, ZBTB47, ZBTB48, ZBTB49, ZBTB5, ZBTB6, ZBTB7A, ZBTB7B, ZBTB8A, ZBTB8B, ZBTB9, ZC3H12A, ZC3H14, ZC3H8, ZC3HAV1, ZCCHC12, ZEB1, ZEB2, ZFAT, ZFHX2,
ZFHX3, ZFHX4, ZFP1, ZFP14, ZFP2, ZFP28, ZFP3, ZFP30, ZFP36, ZFP36L1, ZFP36L2, ZFP37, ZFP41, ZFP42, ZFP57, ZFP62, ZFP64, ZFP69, ZFP69B, ZFP82, ZFP90, ZFP92, ZFPL1, ZFPM1, ZFPM2,
ZFX, ZFY, ZFYVE16, ZFYVE28, ZGLP1, ZGPAT, ZHX1, ZHX2, ZHX3, ZIC1, ZIC2, ZIC3, ZIC5, ZIK1, ZIM2, ZIM3, ZKSCAN1, ZKSCAN2, ZKSCAN3, ZKSCAN4, ZKSCAN5, ZKSCAN7, ZKSCAN8, ZMIZ1, ZMIZ2,
ZMYM2, ZMYND11, ZMYND15, ZMYND8, ZNF10, ZNF100, ZNF101, ZNF107, ZNF112, ZNF114, ZNF117, ZNF12, ZNF121, ZNF124, ZNF132, ZNF133, ZNF134, ZNF135, ZNF136, ZNF138, ZNF14, ZNF140, ZNF141, ZNF142, ZNF143,
ZNF146, ZNF148, ZNF154, ZNF155, ZNF157, ZNF16, ZNF160, ZNF165, ZNF169, ZNF17, ZNF174, ZNF175, ZNF18, ZNF180, ZNF181, ZNF182, ZNF184, ZNF189, ZNF19, ZNF195, ZNF197, ZNF2, ZNF20, ZNF200, ZNF202,
ZNF205, ZNF207, ZNF208, ZNF211, ZNF212, ZNF213, ZNF214, ZNF215, ZNF217, ZNF219, ZNF22, ZNF221, ZNF222, ZNF223, ZNF224, ZNF225, ZNF226, ZNF227, ZNF229, ZNF23, ZNF230, ZNF232, ZNF233, ZNF234, ZNF235,
ZNF236, ZNF239, ZNF24, ZNF248, ZNF25, ZNF250, ZNF251, ZNF253, ZNF254, ZNF256, ZNF257, ZNF26, ZNF260, ZNF263, ZNF264, ZNF266, ZNF267, ZNF268, ZNF273, ZNF274, ZNF275, ZNF276, ZNF277, ZNF28, ZNF280A,
ZNF280B, ZNF280C, ZNF280D, ZNF281, ZNF282, ZNF283, ZNF284, ZNF285, ZNF286A, ZNF286B, ZNF287, ZNF292, ZNF296, ZNF3, ZNF30, ZNF300, ZNF302, ZNF304, ZNF311, ZNF316, ZNF317, ZNF318, ZNF319, ZNF32, ZNF320,
ZNF322, ZNF324, ZNF324B, ZNF326, ZNF329, ZNF331, ZNF333, ZNF334, ZNF335, ZNF337, ZNF33A, ZNF33B, ZNF34, ZNF341, ZNF343, ZNF345, ZNF347, ZNF35, ZNF350, ZNF354A, ZNF354B, ZNF354C, ZNF358, ZNF362, ZNF366,
ZNF367, ZNF37A, ZNF382, ZNF383, ZNF384, ZNF385A, ZNF391, ZNF394, ZNF395, ZNF396, ZNF397, ZNF398, ZNF404, ZNF407, ZNF408, ZNF41, ZNF410, ZNF414, ZNF415, ZNF416, ZNF417, ZNF418, ZNF419, ZNF420, ZNF423,
ZNF425, ZNF426, ZNF429, ZNF43, ZNF430, ZNF431, ZNF432, ZNF433, ZNF436, ZNF438, ZNF439, ZNF44, ZNF440, ZNF441, ZNF442, ZNF443, ZNF444, ZNF445, ZNF446, ZNF449, ZNF45, ZNF451, ZNF454, ZNF460, ZNF461,
ZNF462, ZNF467, ZNF468, ZNF469, ZNF470, ZNF471, ZNF473, ZNF479, ZNF48, ZNF480, ZNF483, ZNF484, ZNF485, ZNF486, ZNF488, ZNF490, ZNF491, ZNF492, ZNF493, ZNF496, ZNF497, ZNF500, ZNF501, ZNF502, ZNF503,
ZNF506, ZNF507, ZNF510, ZNF511, ZNF512, ZNF512B, ZNF513, ZNF514, ZNF516, ZNF517, ZNF518A, ZNF518B, ZNF519, ZNF521, ZNF524, ZNF526, ZNF527, ZNF528, ZNF529, ZNF530, ZNF532, ZNF534, ZNF536, ZNF540, ZNF541,
ZNF543, ZNF544, ZNF546, ZNF547, ZNF548, ZNF549, ZNF550, ZNF551, ZNF552, ZNF554, ZNF555, ZNF556, ZNF557, ZNF558, ZNF559, ZNF560, ZNF561, ZNF562, ZNF563, ZNF564, ZNF565, ZNF566, ZNF567, ZNF568, ZNF569,
ZNF57, ZNF570, ZNF571, ZNF572, ZNF573, ZNF574, ZNF575, ZNF576, ZNF577, ZNF578, ZNF579, ZNF580, ZNF581, ZNF582, ZNF583, ZNF584, ZNF585A, ZNF585B, ZNF586, ZNF587, ZNF587B, ZNF589, ZNF592, ZNF593, ZNF594,
ZNF596, ZNF597, ZNF599, ZNF600, ZNF605, ZNF606, ZNF607, ZNF610, ZNF611, ZNF613, ZNF614, ZNF615, ZNF616, ZNF618, ZNF619, ZNF620, ZNF621, ZNF623, ZNF624, ZNF625, ZNF626, ZNF627, ZNF628, ZNF629, ZNF630,
ZNF638, ZNF639, ZNF641, ZNF644, ZNF646, ZNF648, ZNF649, ZNF652, ZNF653, ZNF654, ZNF655, ZNF658, ZNF660, ZNF662, ZNF664, ZNF665, ZNF667, ZNF668, ZNF669, ZNF670, ZNF671, ZNF672, ZNF674, ZNF675, ZNF676,
ZNF677, ZNF679, ZNF680, ZNF681, ZNF682, ZNF683, ZNF684, ZNF687, ZNF688, ZNF689, ZNF69, ZNF692, ZNF695, ZNF696, ZNF697, ZNF699, ZNF7, ZNF70, ZNF700, ZNF701, ZNF703, ZNF705A, ZNF705D, ZNF705G, ZNF707,
ZNF708, ZNF709, ZNF71, ZNF710, ZNF711, ZNF713, ZNF714, ZNF716, ZNF718, ZNF721, ZNF726, ZNF727, ZNF728, ZNF729, ZNF730, ZNF732, ZNF735, ZNF736, ZNF737, ZNF74, ZNF740, ZNF746, ZNF747, ZNF749, ZNF750,
ZNF75A, ZNF75D, ZNF76, ZNF761, ZNF763, ZNF764, ZNF765, ZNF766, ZNF768, ZNF77, ZNF770, ZNF771, ZNF772, ZNF773, ZNF774, ZNF775, ZNF776, ZNF777, ZNF778, ZNF780A, ZNF780B, ZNF781, ZNF782, ZNF784, ZNF785,
ZNF786, ZNF787, ZNF789, ZNF79, ZNF790, ZNF791, ZNF792, ZNF793, ZNF799, ZNF8, ZNF80, ZNF800, ZNF805, ZNF808, ZNF81, ZNF812P, ZNF813, ZNF814, ZNF816, ZNF821, ZNF823, ZNF827, ZNF829, ZNF83, ZNF835,
ZNF836, ZNF837, ZNF84, ZNF841, ZNF844, ZNF845, ZNF846, ZNF85, ZNF850, ZNF860, ZNF862, ZNF865, ZNF875, ZNF878, ZNF879, ZNF880, ZNF883, ZNF891, ZNF90, ZNF91, ZNF92, ZNF93, ZNF98, ZNF99, ZNHIT1,
ZNHIT3, ZP3, ZPR1, ZRANB2, ZRANB3, ZSCAN1, ZSCAN10, ZSCAN16, ZSCAN18, ZSCAN2, ZSCAN20, ZSCAN21, ZSCAN22, ZSCAN23, ZSCAN25, ZSCAN26, ZSCAN29, ZSCAN30, ZSCAN31, ZSCAN32, ZSCAN4, ZSCAN5A, ZSCAN5B, ZSCAN9, ZXDA,
ZXDB, ZXDC, ZZZ3
